# Dpysl2

Organism: Mus musculus
Source: miEAA, miRTarBase mature

microRNAs (5):
- mmu-miR-17-5p
- mmu-miR-19b-3p
- mmu-miR-301b-3p
- mmu-miR-3061-3p
- mmu-miR-324-3p
